Disease: acromelic frontonasal dysostosis
Species: Xenopus laevis
Database: Alliance of Genome Resources disease annotations
Description: A dysostosis characterized by cranium bifidum, severe hypertelorism, median cleft lip and palate, nasal bifurcation, brachycephaly, large fontanelle, tibial hemimelia, preaxial polydactyly of the feet and brain malformations and that has material basis in heterozygous mutation in the ZSWIM6 gene on chromosome 5q12.
Identifier: DOID:0060342
Synonyms: AFND; Toriello syndrome
Parent terms: is a autosomal dominant disease; is a Mandibulofacial Dysostosis
Evidence codes: IEA electronic annotation

Associated genes (2):
- zswim6.L (zinc finger SWIM-type containing 6 L homeolog): implicated via orthology, IEA based on ZSWIM6 (Hsa)
- zswim6.S (zinc finger SWIM-type containing 6 S homeolog): implicated via orthology, IEA based on ZSWIM6 (Hsa)
